Organism: Homo sapiens
Source: CellMarker 2.0
Tissue: Choroid plexus
Condition: normal

Marker genes (1):
- PECAM1 (platelet and endothelial cell adhesion molecule 1): reported as CD31; experiment (PMID 32586411)

Cell type: Endothelial cell, Choroid plexus
Cell Ontology: CL:0000115
Papers: Global alterations to the choroid plexus blood-CSF barrier in amyotrophic lateral sclerosis. Acta neuropathologica communications 2020 (PMID 32586411)
